# rRNA (cytosine-C5-)-methyltransferase activity

Organism: Escherichia coli K-12
Source: Gene Ontology annotations
Aspect: molecular function
Evidence codes: IBA biological aspect of ancestor; IDA direct assay

Catalysis of the transfer of a methyl group from S-adenosyl-L-methionine to cytosine to form 5-methylcytosine in small subunit ribosomal RNA.

Genes annotated directly (3):
- rlmI (23S rRNA m(5)C1962 methyltransferase): enables, IDA PMID:18786544; IBA
- rsmF (16S rRNA m(5)C1407 methyltransferase): enables, IDA PMID:16678201; IBA
- rsmB (16S rRNA m(5)C967 methyltransferase): enables, IDA PMID:10026269; IBA

Identifier: GO:0009383
Parent terms: is a C-methyltransferase activity; is a rRNA (cytosine) methyltransferase activity
